negative regulation of hippo signaling
Dictyostelium discoideum, Gene Ontology annotations

Any process that stops, prevents, or reduces the frequency, rate or extent of hippo signaling.

Identifier: GO:0035331
Synonyms: negative regulation of hippo signaling pathway
Parent terms: is a regulation of hippo signaling; is a negative regulation of intracellular signal transduction
Regulates: negatively regulates hippo signaling
Aspect: biological process
Evidence codes: IBA biological aspect of ancestor

Genes annotated directly (1):
- fam40 (FAM40 family protein): involved in, IBA
